# NFAT5 (nuclear factor of activated T cells 5)

Organism: Homo sapiens
Source: ChEA3 tissue library, colon
Content: genes co-expressed with the factor in samples of this tissue

Co-expressed genes (300):
KMT2A, BPTF, MED13L, SETD5, SMG1, QSER1, USP34, UBR5, ZKSCAN8, DCBLD2, NKTR, MYSM1, EHBP1, BRAF, CLDN20, CSPP1, RBM26, MBTD1, KANSL1, UBN2, LRP2BP, UBR4, MLLT10, ARID2, TNRC6A,
AGO2, ZFC3H1, ARHGAP29, ALMS1, WDFY3, RFX7, HELZ, CEP95, TUT4, SREK1, CHD2, TAS2R3, TANC2, PFN1P2, SON, VPS13A, ITPRID2, LRRTM2, ODAD2, NHLRC2, ZBED6, KRR1P1, OTUD4, MKLN1, PRRC2C,
YLPM1, ATXN2, CIBAR1, TIAL1, RP11-144O23.8, OR51B8P, MYCBP2, DMTF1, GREB1L, OR51B2, JMJD1C, SACS, ANKRD17, MDN1, OR51AB1P, TAS2R6P, NAF1, RP11-30L15.4, MTND4P32, ZMYM4, INVS, PAXBP1, TP53BP1, RBM12B, RAB11FIP1P1,
BRWD1, OR51B4, CPLANE1, CTD-2010I16.1, CRYZP1, TASOR2, MTAP, DST, SMG1P3, CAPRIN2, MOSMO, NECTIN3, SPEN, AP000866.1, PHF20L1, USP46, ERVFRD-3, AACSP1, SNX18P3, YTHDC2, MGA, OR51B3P, EDRF1, ZNF207, LRRC37A4P,
ARHGAP11B, EP400, OR51B5, AHI1, CLOCK, RP11-317B17.4, MED13, RAB11FIP2, SMG1P1, HTR7, CEP290, MAGI1, NUTM2G, BTAF1, FNBP4, CDC42BPA, NF1, ARIH1, TRIM33, PHLDB2, MBNL2, KRR1, NSD3, STXBP4, CLASP1,
NANOGP5, TUBB8P1, DNMBP, TNKS, TMEM161B, MRTFB, HUWE1, PSME4, AC092881.1, VPS13B, TTN, NIPBL, ASB14, MTX3, CCNYL2, NAA25, ZBTB20, MACF1, UHRF2, AC124914.3, EREG, SCN8A, LATS1, ASH1L, CDK12,
PLCXD2, RPE65, SETD2, COL4A4, RP11-767L7.1, NR2C2, INSYN2A, USP24, CBX5, ASXL2, FCF1P7, MYO9A, TAS2R18P, FAT1, ZNF175, SYT1, BDP1, GCNT7, GULP1, GPR135, MYH15, SLF2, RP11-274J7.3, ADNP, RNF217,
RIC1, ANKRD36C, ELK4, ATG12, PCNX2, ICE2, HSPD1P11, WDR27, MTCO2P19, HNRNPA1P49, AIMP1P2, ANKRD36, VWDE, AC104389.31, ANKRD18A, RUFY3, AC069063.2, ATR, ABI2, ZDBF2, ZNF407, CDC73, ETF1P2, R3HDM1, AP000769.1,
ATRX, BRD10, ZBTB37, CTD-2540L5.9, MKX, G2E3, TAOK1, NPEPPS, MON2, WDR11, RP11-328C8.2, SHTN1, DGKH, NDUFA8P1, PCNX1, KNOP1P2, SLC25A36, ARID1B, AC002543.2, GPR22, FBXL2, DNAH14, SENP6, ANKRD36B, KITLG,
ZZZ3, TRHR, ATXN7, OR51A10P, HMGA2, RANBP17, TAS2R30, PSMD10P1, RP11-568G11.4, LCORL, CC2D2A, CPSF6, AC003989.4, TMPRSS11D, MTND2P2, ZFHX4, ACVR2B, OMG, TAS2R31, PCNX4, RP11-1264N5.1, DDX18P1, FRAS1, TAS2R14, EPG5,
TRRAP, WASH5P, TEAD1, POLK, WDR26, RBM25, TLCD5, ZNF621, SCAF8, TTLL7, RP11-320P11.1, VTI1A, SETX, HERC2, HELLS, ZNF609, NBPF9, SRMP2, LRBA, NBPF10, HIF1AN, RP11-797J4.1, DICER1, ACACA, IMPG1,
CEP170, CCDC66, ZNF460, AP004290.1, N4BP2L2, RP11-443F16.1, ZP3RP, RP11-210N13.1, CYP19A1, SSH1, RP11-252I14.2, DZIP3, RP11-677M14.6, THADA, LARP4B, RSF1, NBPF12, RP11-5N19.3, ASPH, PIKFYVE, TRIO, BLID, VIRMA, RASAL2, NEPNP
